Phenotype: Increased memory CD8+ T cell proportion
Species: Homo sapiens
Database: Human Phenotype Ontology gene annotations
Description: Abnormal increase of the memory CD8+ T cell subpopulation, commonly characterized as CD45RA-, CD45RO+, or CD27-, measured as percentage of total CD8+ T cells in the blood, compared to a reference range for a given sex and age-group.
Identifier: HP:0410392
Synonyms: Increased proportion of CD8-positive memory T cells
Parent terms: is a Increased memory T cell proportion; is a Abnormal memory CD8+ T cell proportion
Child terms with annotated genes: Increased effector memory CD8+ T cell proportion (2); Increased central memory CD8+ T cell proportion (1); Increased CD8+ TEMRA T cell proportion (2)

Genes with this phenotype in their diseases (1):
- IRF4 (interferon regulatory factor 4): immunodeficiency 131 (OMIM:621097, 3/3)

Further genes annotated to more specific terms (4):
- TCF3 (transcription factor 3)
- SASH3 (SAM and SH3 domain containing 3)
- IKZF2 (IKAROS family zinc finger 2)
- IRF1 (interferon regulatory factor 1)
